# X-linked deafness 2

Organism: Rattus norvegicus
Source: Alliance of Genome Resources disease annotations
Evidence codes: IEA electronic annotation

An X-linked nonsyndromic deafness characterized by progressive conductive and sensorineural hearing loss and pathognomonic inner ear anomalies that has material basis in hemizygous or homozygous mutation in POU3F4 or upstream regulatory elements of this gene on chromosome Xq21.1.

Associated genes (1):
- Pou3f4 (POU class 3 homeobox 4): implicated via orthology, IEA based on POU3F4 (Hsa)

Identifier: DOID:0111737
Synonyms: Deafness 3, conductive, with stapes fixation; Deafness, Conductive, with Stapes Fixation; DFN3; DFNX2; mixed deafness with perilymphatic gusher; Nance deafness
Parent terms: is a X-linked nonsyndromic deafness; is a Conductive Hearing Loss
